# proteasomal ubiquitin-independent protein catabolic process

Organism: Caenorhabditis elegans
Source: Gene Ontology annotations
Aspect: biological process
Evidence codes: IBA biological aspect of ancestor

The chemical reactions and pathways resulting in the breakdown of a protein or peptide by hydrolysis of its peptide bonds that is mediated by the proteasome but do not involve ubiquitin.

Genes annotated directly (3):
- T28B8.3 (DUF3437 domain-containing protein;Proteasome activator complex subunit 4 C-terminal domain-containing protein): involved in, IBA
- T28B8.4 (Proteasome activator complex subunit 4): involved in, IBA
- psme-4 (Proteasome activator complex subunit 4): involved in, IBA

Identifier: GO:0010499
Parent terms: is a proteasomal protein catabolic process
